# Synthesis of PIPs in the nucleus

Organism: Rattus norvegicus
Source: Reactome, Enrichment Map gene sets
Note: members projected from human orthologs

Genes (4):
- Pip4k2a (phosphatidylinositol-5-phosphate 4-kinase type 2 alpha)
- Pip4k2b (phosphatidylinositol-5-phosphate 4-kinase type 2 beta)
- Pip4k2c (phosphatidylinositol-5-phosphate 4-kinase type 2 gamma)
- Pip4p1 (phosphatidylinositol-4,5-bisphosphate 4-phosphatase 1)

Identifier: 10186685
